# Cafe au lait spots multiple

Organism: Homo sapiens
Source: Enrichr library Rare Diseases AutoRIF ARCHS4 Predictions
Set type: genes associated with a disease
Resource: https://amp.pharm.mssm.edu/geneshot/

Genes (200):
LONP1, MOGS, ATRN, ANO6, SZRD1, ARHGEF11, TRAPPC10, RPTOR, UBE3C, INTS1, CDC42BPB, OSBP, KDM3B, CLPTM1, DLST, KDM5C, NOMO2, GPR107, NUP205, ASXL1, FUBP3, CPSF7, TMEM131, CCAR2, HYOU1,
ABL1, HNRNPU, SEC16A, GANAB, SLC38A2, INPPL1, EPB41L2, ATXN7L3, TRAF7, OGDH, SEC61A1, MAPKAP1, NOP9, EIF4G1, HNRNPUL1, USP5, BLTP2, GBF1, TASOR2, NACC1, TAF15, PPP6R1, STRN, TMEM63B, RALGAPB,
RAB35, PTBP1, ARHGAP35, DAG1, GTF2I, SNRNP200, SUPT6H, LARP1, CYFIP1, MAPKAPK2, TBC1D9B, SLC12A4, MFN2, LMNB2, UBR4, LMNB1, CHD4, TM9SF3, SPTBN1, MGAT5, HDLBP, CNOT1, ISY1-RAB43, PHRF1, SENP3,
SLC4A2, AKT1, ILF3, FLII, CANX, TLN1, NUP153, EIF4B, CTNND1, LRPPRC, PTPN11, RAD23B, ZDHHC5, GATAD2A, FAM168B, SYMPK, NCOR2, TJP2, TRRAP, NPLOC4, TRIP12, ABCC1, CMTR1, GLUD1, HTT,
DHX38, USP24, EEF2, ILRUN, TRIO, GCN1, CLUH, POLR2A, EIF4H, PBX2, DIDO1, CLTC, PLCG1, ERF, ANKRD52, LRRC59, DDX42, CARM1, HNRNPL, SP1, POM121, GNB1, RNF169, GTF3C1, CERS2,
TAOK2, PRPF8, PIEZO1, ACTN4, PCNX3, UBP1, SCAF1, ACIN1, ANAPC2, ATXN2L, RRBP1, UBTF, SLC39A14, USP19, NDST1, HCFC1, AFF4, ESYT2, HECTD1, ZFP91, NEURL4, SBF1, INCENP, GALNT2, IPO7,
DHX37, SMARCD1, MPRIP, PRKDC, KIF1C, MYH9, KHSRP, ETF1, ARFGEF2, SMG5, UBQLN1, SLK, WNK1, ZC3H7B, SREBF2, HUWE1, NOMO1, FAM120A, UGGT1, NFE2L1, SLC7A1, SEPTIN9, SLC39A7, ADIPOR2, MLEC,
DDB1, SRCAP, EIF3B, TRIM28, MCM3AP, KHNYN, PRRC2A, STRN4, BAG6, LAMC1, MINK1, UPF1, HIRA, MTOR, FBXL19, NUP98, ATP2A2, TCF20, ZNF592, SRRM2, DYNC1H1, AP3D1, DNM2, PIP5K1A, U2AF2
